positive regulation of gliogenesis
Sus scrofa, Gene Ontology annotations

Any process that activates or increases the frequency, rate or extent of gliogenesis, the formation of mature glia.

Identifier: GO:0014015
Synonyms: up regulation of gliogenesis; up-regulation of gliogenesis; upregulation of gliogenesis
Parent terms: is a regulation of gliogenesis; is a positive regulation of neurogenesis
Regulates: positively regulates gliogenesis
Child terms with annotated genes: positive regulation of glial cell differentiation (14); positive regulation of glial cell proliferation (5); positive regulation of oligodendrocyte progenitor proliferation (1)
Aspect: biological process
Evidence codes: IEA electronic annotation

Genes annotated directly (2):
- SOX10 (SRY-box transcription factor 10): involved in, IEA
- SOX8 (SRY-box transcription factor 8): involved in, IEA

Further genes annotated to more specific terms (20):
QKI, CLCF1, SERPINE2, EGR2, PTN, HES1, NOTCH1, IL34, PLAG1, IL6, MDK, LRP2, BIN1, PRKCI, TGFB1, TNF, TNFRSF1B, ZNF365, PRKCH, ZNF488
